# bile acid and bile salt transport (GO:0015721)

Organism: Homo sapiens
Source: miEAA, GO Annotations indirect mature

microRNAs (244):
hsa-miR-7853-5p, hsa-miR-4283, hsa-miR-181a-5p, hsa-miR-155-5p, hsa-miR-4639-3p, hsa-miR-4722-5p, hsa-miR-4762-3p, hsa-miR-3197, hsa-miR-8485, hsa-miR-6763-5p, hsa-miR-1470, hsa-miR-876-5p, hsa-miR-3926, hsa-miR-1538, hsa-miR-324-5p, hsa-miR-8075, hsa-miR-3924, hsa-miR-4716-5p, hsa-miR-6825-5p, hsa-miR-4768-3p, hsa-miR-6516-5p, hsa-miR-4700-5p, hsa-miR-511-5p, hsa-miR-6893-5p, hsa-miR-6807-5p,
hsa-miR-381-3p, hsa-miR-30b-3p, hsa-miR-3170, hsa-miR-1273h-5p, hsa-miR-6884-5p, hsa-miR-21-5p, hsa-miR-4303, hsa-miR-302f, hsa-miR-6808-5p, hsa-miR-301b-3p, hsa-miR-3167, hsa-miR-146a-5p, hsa-miR-25-5p, hsa-miR-4489, hsa-miR-6780a-5p, hsa-miR-4789-3p, hsa-miR-769-5p, hsa-miR-603, hsa-miR-23a-5p, hsa-miR-340-5p, hsa-miR-1255a, hsa-miR-940, hsa-let-7b-5p, hsa-miR-3202, hsa-miR-4505,
hsa-miR-1-3p, hsa-miR-4463, hsa-miR-1288-5p, hsa-miR-4447, hsa-miR-6829-3p, hsa-miR-665, hsa-miR-6720-3p, hsa-miR-383-3p, hsa-miR-4433a-3p, hsa-miR-658, hsa-miR-4502, hsa-miR-3122, hsa-miR-4786-5p, hsa-miR-574-5p, hsa-miR-4487, hsa-miR-4685-3p, hsa-miR-6785-5p, hsa-miR-6500-3p, hsa-miR-5787, hsa-miR-4469, hsa-miR-7151-3p, hsa-miR-1277-5p, hsa-miR-5001-5p, hsa-miR-6783-3p, hsa-miR-153-3p,
hsa-miR-3675-3p, hsa-miR-4307, hsa-miR-485-5p, hsa-miR-4457, hsa-miR-188-3p, hsa-miR-6742-3p, hsa-let-7f-1-3p, hsa-miR-7160-5p, hsa-miR-619-3p, hsa-miR-3160-3p, hsa-miR-105-5p, hsa-miR-1343-5p, hsa-miR-190a-3p, hsa-miR-4485-5p, hsa-miR-301a-3p, hsa-miR-4728-5p, hsa-miR-7-1-3p, hsa-miR-7153-5p, hsa-miR-3165, hsa-miR-1909-5p, hsa-miR-6765-5p, hsa-miR-23b-5p, hsa-miR-504-3p, hsa-miR-122-5p, hsa-miR-455-3p,
hsa-miR-125b-5p, hsa-miR-6076, hsa-miR-4745-3p, hsa-miR-887-5p, hsa-miR-3074-5p, hsa-miR-193b-5p, hsa-miR-4684-5p, hsa-miR-490-3p, hsa-miR-6513-5p, hsa-miR-146b-5p, hsa-miR-548s, hsa-miR-4671-3p, hsa-miR-7106-5p, hsa-miR-8071, hsa-miR-6890-3p, hsa-miR-4731-5p, hsa-miR-4673, hsa-miR-6504-3p, hsa-miR-4649-3p, hsa-miR-4781-3p, hsa-miR-6771-3p, hsa-miR-939-3p, hsa-miR-8064, hsa-miR-3116, hsa-miR-300,
hsa-miR-6848-5p, hsa-miR-3941, hsa-miR-4789-5p, hsa-miR-3689c, hsa-miR-6883-5p, hsa-miR-6832-5p, hsa-miR-98-3p, hsa-miR-6855-5p, hsa-miR-6852-5p, hsa-miR-8087, hsa-miR-3190-5p, hsa-miR-7-2-3p, hsa-miR-589-5p, hsa-miR-130a-3p, hsa-miR-450a-1-3p, hsa-miR-4262, hsa-miR-138-2-3p, hsa-miR-193b-3p, hsa-miR-3175, hsa-miR-8089, hsa-miR-4666a-3p, hsa-miR-3689b-3p, hsa-miR-4488, hsa-miR-362-3p, hsa-miR-640,
hsa-miR-335-5p, hsa-miR-1281, hsa-miR-4433b-3p, hsa-miR-124-3p, hsa-miR-140-3p, hsa-miR-7113-3p, hsa-miR-6788-5p, hsa-miR-3666, hsa-miR-4434, hsa-miR-491-5p, hsa-miR-30c-2-3p, hsa-miR-6880-5p, hsa-miR-4533, hsa-miR-9-5p, hsa-miR-1290, hsa-miR-4645-5p, hsa-miR-6864-3p, hsa-miR-3936, hsa-miR-5011-5p, hsa-miR-6791-3p, hsa-miR-6779-5p, hsa-miR-197-3p, hsa-miR-6799-5p, hsa-miR-1343-3p, hsa-miR-192-5p,
hsa-miR-149-3p, hsa-miR-3689a-3p, hsa-let-7a-3p, hsa-miR-1307-3p, hsa-miR-1237-5p, hsa-miR-7977, hsa-miR-4287, hsa-miR-4492, hsa-miR-3913-5p, hsa-miR-130b-3p, hsa-let-7c-5p, hsa-miR-26b-5p, hsa-miR-4743-5p, hsa-miR-4667-3p, hsa-miR-30c-1-3p, hsa-miR-7112-5p, hsa-miR-454-3p, hsa-miR-6744-5p, hsa-miR-6742-5p, hsa-miR-660-3p, hsa-miR-1255b-5p, hsa-miR-1266-3p, hsa-miR-181b-5p, hsa-miR-532-3p, hsa-miR-6796-5p,
hsa-let-7b-3p, hsa-miR-6499-3p, hsa-miR-185-3p, hsa-miR-5703, hsa-miR-4498, hsa-miR-3150a-3p, hsa-miR-1253, hsa-miR-762, hsa-miR-7152-5p, hsa-miR-193a-3p, hsa-miR-219b-3p, hsa-miR-3929, hsa-miR-1304-3p, hsa-miR-23b-3p, hsa-miR-142-5p, hsa-miR-449b-3p, hsa-miR-4682, hsa-miR-4516, hsa-miR-939-5p, hsa-miR-3614-5p, hsa-miR-6741-3p, hsa-miR-3151-5p, hsa-miR-5590-3p, hsa-miR-6890-5p, hsa-miR-6797-3p,
hsa-miR-3692-3p, hsa-miR-33a-5p, hsa-miR-4656, hsa-miR-6846-5p, hsa-miR-4667-5p, hsa-miR-16-5p, hsa-miR-4295, hsa-miR-329-3p, hsa-miR-4478, hsa-miR-558, hsa-miR-181c-5p, hsa-miR-4472, hsa-miR-4638-5p, hsa-miR-181d-5p, hsa-miR-4772-3p, hsa-miR-4700-3p, hsa-miR-3672, hsa-miR-6867-3p, hsa-miR-4697-5p
